Organism: Homo sapiens
Source: DISEASES (Jensen lab), knowledge channel; confidence from 1 to 5

Genes annotated directly (2):
- GJB2 (gap junction protein beta 2): confidence 5, MedlinePlus
- LORICRIN (loricrin cornified envelope precursor protein): confidence 5, MedlinePlus

Term: Vohwinkel syndrome
A syndrome characterized by severe, honeycomb-patterned palmoplantar keratosis, constrictions on the fingers and toes leading to autoamputation and mild to moderate congenital sensorineural hearing loss that has material basis in heterozygous mutation in the GJB2 gene on chromosome 13q12.11.
Identifier: DOID:0111339
Synonyms: congenital deafness with keratopachydermia and constrictions fo fingers and toes; congenital deafness with keratopachydermia and constrictions of fingers and toes; keratoderma hereditarium mutilans; KHM; mutilating keratoderma; mutilating keratoderma of Vohwinkel
Parent terms: is a autosomal dominant disease; is a sensorineural hearing loss; is a syndrome; is a palmoplantar keratosis; is a Congenital Hand Deformities; is a Multiple Abnormalities
